SP110 (SP110 nuclear body protein)
Homo sapiens, ChEA3, ARCHS4 co-expression library

Content: the 300 genes whose expression follows the factor's most closely across public RNA-seq samples

Co-expressed genes (300):
MX2, HLA-E, B2M, HCLS1, PTPRC, DOCK8, WIPF1, CD53, XAF1, FYB1, SELL, ARHGAP30, GPSM3, RAC2, TAP1, EVI2B, LSP1, LCP1, OAS2, LCP2, SAMD9L, TRIM22, NLRC5, TRANK1, CYTH4,
TMEM154, JAML, PHF11, CD37, AKNA, ARHGAP25, BTN3A1, PARP14, EPSTI1, FGD3, PIK3CD, CORO1A, IKZF1, ARHGAP45, LYN, DDX60L, MYO1F, MEFV, ADGRE5, APOBEC3A, TRIM38, STK10, IRF9, FFAR2, WAS,
MNDA, LIMD2, ICAM3, LILRA5, HLA-A, IRF1, FMNL1, PTPN6, GVINP1, SP100, PSMB9, SMAP2, PSD4, GMFG, MOB3A, ACAP1, TBC1D10C, FPR2, IL16, CCDC88B, CASP4, RIPOR2, SASH3, NCF2, TLR8,
APBB1IP, MX1, ARHGDIB, OAS1, HLA-B, GMIP, STK4, LILRA6, AOAH, HCK, CTSS, LAPTM5, ARRB2, DOCK2, TRAF3IP3, SSH2, FGR, VNN2, RCSD1, RNF149, LILRB3, NCF1C, INPP5D, APOL6, NFAM1,
RASGRP4, IFI35, JAK3, DPEP2, RASSF5, SIRPB1, IRF7, MXD1, DEF6, CYTH1, IFI44L, TXNIP, IFITM2, LITAF, CYTIP, SIGLEC14, IL2RG, SIRPB2, LILRA2, DTX3L, LILRB2, ARHGAP27, PCED1B, PTPRCAP, CFP,
TNFRSF1B, TNFRSF10C, IL10RA, NCF1, LGALS9, PARVG, IRF2, CDC42SE1, CXCR2, TLR1, ADGRE3, NCF4, FGD2, RASAL3, CEACAM3, CASP1, P2RY13, CLEC7A, HLA-C, ISG20, ITGAL, NCF1B, RNF213, ATG16L2, CARD8,
ALOX5, SP140, SEMA4D, GIMAP4, GBP5, STAT6, ITGB2, GBP2, SHKBP1, IL17RA, FPR1, TNFSF10, ADGRE2, RASSF2, ZBP1, ARHGEF1, OAS3, ADAM8, NIBAN1, MYO1G, PSMB10, CXCR1, RIN3, ABTB1, PTAFR,
SELPLG, FLI1, TMC8, PSTPIP1, HCG27, GLT1D1, DENND3, FCGR3B, SIGLEC5, THEMIS2, PROK2, CD48, LRRC25, RASGRP2, TAGAP, S1PR4, PSMB8, TLR6, SMCHD1, MYD88, IGSF6, PARP10, IFIT3, PILRA, BIN2,
PPP1R18, NLRP12, LST1, CR1, IFI44, TNFSF13B, IL6R, STAT2, PARP9, RHOG, SECTM1, STK17B, NMI, PLCB2, PSME1, SEPTIN1, SLFN5, IL12RB1, CD3E, GIMAP1, DOK3, RASSF3, R3HDM4, RGS19, RESF1,
FCMR, FCGR3A, ZDHHC18, ARHGAP15, ARHGAP4, LRRK2, SLC12A9, NADK, MPEG1, CYBA, NLRC3, HSH2D, DENND1C, PARP12, RNF166, UBE2L6, IFI16, SPI1, CDC42SE2, APOL3, ADGRG3, PRKD2, ADCY7, CCDC69, SNX20,
ANKRD44, CFLAR, IL7R, LILRB1, DOCK10, AQP9, PTK2B, GLIPR2, MAP4K1, GCA, EFHD2, DAZAP2, SIPA1, IL4R, CSK, HVCN1, VAV1, APOL2, CPPED1, FGL2, CD247, UBA7, LAT, C5AR1, LILRA1,
CASP8, ITGAX, HRH2, FNBP1, ZAP70, SORL1, CARD11, CD52, RHOH, STAT1, SYK, PTPRJ, KIAA0040, NCKAP1L, FRAT1, KLF2, XPO6, GIMAP6, TCIRG1, OSTF1, LAT2, GIMAP8, ZNFX1, MMP25, NHSL2
